Compound: PD229320
Species: Homo sapiens
Database: Probes & Drugs

Targets (6):
- ALOX15 (arachidonate 15-lipoxygenase): biochemical pActivity 5.5
- CYP1A2 (cytochrome P450 family 1 subfamily A member 2): biochemical pActivity 5.2
- CYP2C19 (cytochrome P450 family 2 subfamily C member 19): biochemical pActivity 5.85
- CYP2C9 (cytochrome P450 family 2 subfamily C member 9): biochemical pActivity 5.35
- TSHR (thyroid stimulating hormone receptor): biochemical pActivity 5.2
- CYP3A4 (cytochrome P450 family 3 subfamily A member 4): biochemical pActivity 5.4
